Gene set: activin receptor complex
Species: Homo sapiens
Database: Harmonizome dataset COMPARTMENTS Text-mining Protein Localization Evidence Scores
Description: A protein complex that acts as an activin receptor. Heterodimeric activin receptors, comprising one Type I activin receptor and one Type II receptor polypeptide, and heterotrimeric receptors have been observed. (Gene Ontology, GO_0048179)
Set type: cellular component
Association: protein-cellular component associations from automated text-mining of biomedical literature
Measurement: association by text-mining

Genes (20):
- ACVR1B (activin A receptor type 1B)
- ACVR2A (activin A receptor type 2A)
- GNRHR (gonadotropin releasing hormone receptor)
- SMAD2 (SMAD family member 2)
- STK4 (serine/threonine kinase 4)
- PRP4K (pre-mRNA processing factor kinase PRP4K)
- TLK1 (tousled like kinase 1)
- MAP4K5 (mitogen-activated protein kinase kinase kinase kinase 5)
- PRKD3 (protein kinase D3)
- SMAD7 (SMAD family member 7)
- TGFB1 (transforming growth factor beta 1)
- TGFB2 (transforming growth factor beta 2)
- DYRK1A (dual specificity tyrosine phosphorylation regulated kinase 1A)
- MARK2 (microtubule affinity regulating kinase 2)
- PLK4 (polo like kinase 4)
- SMAD4 (SMAD family member 4)
- SMAD3 (SMAD family member 3)
- SERPINE1 (serpin family E member 1)
- PRL (prolactin)
- MAPK14 (mitogen-activated protein kinase 14)
